Organism: Homo sapiens
Source: Harmonizome dataset Pathway Commons Protein-Protein Interactions
Set type: interacting protein
Association: protein-protein associations from low-throughput or high-throughput protein-protein interaction data
Measurement: association by data aggregation

Genes (105):
- ACTA2 (actin alpha 2, smooth muscle)
- ACTG2 (actin gamma 2, smooth muscle)
- ACTN2 (actinin alpha 2)
- ACTN3 (actinin alpha 3)
- AKAP9 (A-kinase anchoring protein 9)
- CALD1 (caldesmon 1)
- CALM1 (calmodulin 1)
- CAMK2A (calcium/calmodulin dependent protein kinase II alpha)
- CAMK2B (calcium/calmodulin dependent protein kinase II beta)
- CAMK2D (calcium/calmodulin dependent protein kinase II delta)
- CAMK2G (calcium/calmodulin dependent protein kinase II gamma)
- CHAMP1 (chromosome alignment maintaining phosphoprotein 1)
- CNGA1 (cyclic nucleotide gated channel subunit alpha 1)
- CNGB1 (cyclic nucleotide gated channel subunit beta 1)
- CPLX1 (complexin 1)
- DES (desmin)
- DLG4 (discs large MAGUK scaffold protein 4)
- DMD (dystrophin)
- GRIN1 (glutamate ionotropic receptor NMDA type subunit 1)
- GRIN2A (glutamate ionotropic receptor NMDA type subunit 2A)
- GRIN2B (glutamate ionotropic receptor NMDA type subunit 2B)
- GRIN2C (glutamate ionotropic receptor NMDA type subunit 2C)
- GRIN2D (glutamate ionotropic receptor NMDA type subunit 2D)
- ITGA1 (integrin subunit alpha 1)
- ITGB5 (integrin subunit beta 5)
- LMOD1 (leiomodin 1)
- MYBPC1 (myosin binding protein C1)
- MYBPC2 (myosin binding protein C2)
- MYBPC3 (myosin binding protein C3)
- MYH11 (myosin heavy chain 11)
- MYH3 (myosin heavy chain 3)
- MYH6 (myosin heavy chain 6)
- MYH8 (myosin heavy chain 8)
- MYL1 (myosin light chain 1)
- MYL12B (myosin light chain 12B)
- MYL2 (myosin light chain 2)
- MYL3 (myosin light chain 3)
- MYL4 (myosin light chain 4)
- MYL6 (myosin light chain 6)
- MYL6B (myosin light chain 6B)
- MYL9 (myosin light chain 9)
- NEB (nebulin)
- NEFL (neurofilament light chain)
- NFATC1 (nuclear factor of activated T cells 1)
- NFATC2 (nuclear factor of activated T cells 2)
- NFATC3 (nuclear factor of activated T cells 3)
- PLA2G4A (phospholipase A2 group IVA)
- PPFIA1 (PPFI scaffold protein A1)
- PPFIA2 (PPFI scaffold protein A2)
- PPFIA3 (PPFI scaffold protein A3)
- PPFIA4 (PPFI scaffold protein A4)
- PPP3CA (protein phosphatase 3 catalytic subunit alpha)
- PPP3CB (protein phosphatase 3 catalytic subunit beta)
- PPP3R1 (protein phosphatase 3 regulatory subunit B, alpha)
- PRKACA (protein kinase cAMP-activated catalytic subunit alpha)
- PRKCA (protein kinase C alpha)
- PRKCB (protein kinase C beta)
- PRKCD (protein kinase C delta)
- PRKCZ (protein kinase C zeta)
- PXN (paxillin)
- PYGB (glycogen phosphorylase B)
- PYGL (glycogen phosphorylase L)
- PYGM (glycogen phosphorylase, muscle associated)
- RAB3A (RAB3A, member RAS oncogene family)
- RASGRF1 (Ras protein specific guanine nucleotide releasing factor 1)
- RASGRF2 (Ras protein specific guanine nucleotide releasing factor 2)
- RASGRP1 (RAS guanyl releasing protein 1)
- RASGRP2 (RAS guanyl releasing protein 2)
- RASGRP4 (RAS guanyl releasing protein 4)
- RHO (rhodopsin)
- RIMS1 (regulating synaptic membrane exocytosis 1)
- RTF1 (RTF1 homolog, Paf1/RNA polymerase II complex component)
- SF3A3 (splicing factor 3a subunit 3)
- SLC17A7 (solute carrier family 17 member 7)
- SNAP25 (synaptosome associated protein 25)
- SORBS1 (sorbin and SH3 domain containing 1)
- SORBS3 (sorbin and SH3 domain containing 3)
- STX1A (syntaxin 1A)
- STXBP1 (syntaxin binding protein 1)
- SYT1 (synaptotagmin 1)
- SYT5 (synaptotagmin 5)
- TCAP (titin-cap)
- TLN1 (talin 1)
- TMOD1 (tropomodulin 1)
- TNNC1 (troponin C1, slow skeletal and cardiac type)
- TNNC2 (troponin C2, fast skeletal type)
- TNNI1 (troponin I1, slow skeletal type)
- TNNI2 (troponin I2, fast skeletal type)
- TNNI3 (troponin I3, cardiac type)
- TNNT1 (troponin T1, slow skeletal type)
- TNNT2 (troponin T2, cardiac type)
- TNNT3 (troponin T3, fast skeletal type)
- TPM1 (tropomyosin 1)
- TPM2 (tropomyosin 2)
- TPM3 (tropomyosin 3)
- TPM4 (tropomyosin 4)
- TSPOAP1 (TSPO associated protein 1)
- TTN (titin)
- TXLNA (taxilin alpha)
- UNC13B (unc-13 homolog B)
- USP10 (ubiquitin specific peptidase 10)
- VAMP2 (vesicle associated membrane protein 2)
- VCL (vinculin)
- VIM (vimentin)
- ZC3H18 (zinc finger CCCH-type containing 18)

Gene list: TRPM8
transient receptor potential cation channel, subfamily M, member 8.  (NCBI Entrez Gene Database, 79054)
Link: http://www.ncbi.nlm.nih.gov/gene/79054
